Organism: Homo sapiens
Source: DoRothEA, low-confidence levels D and E
Confidence scale: A (highest, curated) to E (lowest, predicted from motifs or co-expression)

Confidence E, negative mode of regulation (295):
AAK1, ADAM17, ADAR, AGO1, AGO2, AKAP9, ALG11, ANKRD11, ANKRD17, ANKRD52, ARF5, ARHGEF11, ARHGEF12, ASAP2, ASH1L, ASXL2, ATP11B, ATRN, ATRX, ATXN7, B3GALNT2, BAZ2A, BBLN, BCL7C, BECN1,
BIRC6, BLTP2, BOD1L1, BPTF, BRWD3, BTAF1, CASTOR2, CBL, CCDC117, CCDC144A, CCDC93, CCNK, CDC42BPB, CHD6, CHD8, CHD9, CNOT1, CRIP2, CRYBG3, CYFIP1, DAD1, DDX46, DENND11, DENND4C, DHX15,
DICER1, DLG5, DNAJC14, DYNC1H1, DYNC1LI2, EBLN2, EDEM3, ELK4, EML5, EP300, EPG5, ERV3-1, EXOC7, FAM106A, FAM217A, FAN1, FAU, FBXL18, FBXO11, FRYL, GANAB, GCN1, GGCX, GIGYF2, GIT2,
GNL3L, GOLGA4, GPATCH2L, GPR75, GTF2I, HACD3, HEATR1, HECTD4, HELZ, HERC1, HERC2, HERC3, HIPK1, HOOK3, HSPBP1, HTT, HUWE1, ICE1, IGF2R, INCENP, IPPK, IREB2, ITPR2, ITPRIPL2, KAT6A,
KDM5A, KIF1B, KLHL11, KMT2A, KMT2C, KMT2D, LPCAT3, LRBA, M6PR, MACF1, MAN2A2, MAPKBP1, MATR3, MCM3AP, MCM8, MDN1, MED1, MED13, MED13L, MFAP3, MGMT, MICAL3, MKLN1, MLANA, MLLT11,
MRPL11, MRPL2, MT-ND2, MYCBP2, MYO18A, NBAS, NBEAL1, NBPF10, NBPF9, NCAPD3, NCOA3, NCOR1, NCR3LG1, NDUFA11, NDUFA2, NEMF, NF1, NFAT5, NFATC3, NFRKB, NHSL2, NIPBL, NOMO2, NOMO3, NOP9,
NOTCH2, NOTCH2NLA, NR2C2, NSD1, NSD3, NSMCE1, NT5C2, NUFIP2, OTUD4, PATL1, PCDHGA9, PCDHGB2, PCDHGB3, PCDHGB6, PCDHGC4, PCDHGC5, PCNT, PCSK7, PHC3, PI4KA, PIAS1, PIKFYVE, PLEKHM3, PMF1, POGK,
POM121, POMK, PPP2R1A, PRDM10, PRDM2, PRKDC, PRPF8, PRR14L, PRRC2B, PRRC2C, PTAR1, PURA, RALGAPB, RAPH1, RBM15, RBM33, RBM41, RECQL, REL, RGP1, RNF111, RNF169, RNF213, RNF40, RPL11,
RPL13A, RPL18, RPL19, RPL37A, RPS12, RPS16, RPS24, RPS27A, RPS5, RTEL1, SBNO1, SDHAF2, SEC24C, SETD2, SETD5, SHPRH, SLC5A3, SLC60A2, SLC7A6OS, SMAD1, SMARCC2, SMC1A, SMC4, SMCR8, SMG1,
SMG6, SNX1, SOCS7, SON, SPATA46, SPEN, SRCAP, SREK1, SRRM2, STAG1, STX17, SUGP2, SYNE2, TAOK1, TASOR2, TBC1D14, TCF20, TCP11L1, THOC2, THRAP3, TMEM131, TMPPE, TNRC6B, TP53BP1, TRAF6,
TRAPPC10, TRIM44, TRRAP, TSSK4, TZMP1, UBE4A, UBR4, UBR5, UBXN7, UQCR11, USP32, USP34, USP37, USP8, USP9X, VHL, VPS13B, VPS13C, VPS13D, WDFY3, WDR26, WDR73, WRN, ZBTB11, ZBTB44,
ZC3H11A, ZC3HAV1L, ZDBF2, ZFYVE9, ZNF221, ZNF24, ZNF318, ZNF384, ZNF417, ZNF460, ZNF573, ZNF609, ZNF699, ZNF749, ZNF770, ZNF805, ZNF81, ZNF852, ZRANB1, ZSCAN20

Transcription factor: ZBED6 (zinc finger BED-type containing 6)
